Organism: Homo sapiens
Source: Harmonizome dataset HMDB Metabolites of Enzymes
Set type: metabolite
Association: protein-metabolite associations by manual literature curation
Measurement: association by literature curation

Genes (15):
ABCB11 CYP2D6 SLC22A1 DRD1 CYP2E1 CYP3A4 ABCB1 CYP1A2 BCHE HTR2A HRH1 DRD2 HTR1A ADRA1B ADRA1A

Set: Chlorpromazine
A substituted phenothiazine in which the ring nitrogen at position 10 is attached to C-3 of an N,N-dimethylpropanamine moiety. (Chemical Entities of Biological Interest Ontology, CHEBI_3647)
Link: http://www.hmdb.ca/metabolites/HMDB14620
